Organism: Rattus norvegicus
Source: Gene Ontology annotations
Aspect: biological process
Evidence codes: IEA electronic annotation; IMP mutant phenotype; ISO sequence orthology; ISS sequence or structural similarity

Genes annotated directly (11):
- Ppp2ca (protein phosphatase 2 catalytic subunit alpha): involved in, ISS; ISO
- Rc3h1 (ring finger and CCCH-type domains 1): acts upstream of or within, ISO | involved in, IEA
- Zc3h8 (zinc finger CCCH type containing 8): involved in, IEA; ISO
- Ripk3 (receptor-interacting serine-threonine kinase 3): involved in, ISS; ISO
- Aim2 (absent in melanoma 2): involved in, IEA; ISO
- Sit1 (signaling threshold regulating transmembrane adaptor 1): involved in, IEA
- Foxn1 (forkhead box N1): involved in, IEA; ISO
- Fadd (Fas associated via death domain): involved in, ISS; IEA; ISO
- Jak3 (Janus kinase 3): involved in, ISS; ISO
- Rc3h2 (ring finger and CCCH-type domains 2): acts upstream of or within, ISO | involved in, IEA
- Gimap5 (GTPase, IMAP family member 5): involved in, IMP PMID:15328390

Genes annotated directly: acts upstream of or within, ISO (20):
Bcl2, Bcl2l11, Casp3, Ccnb2, Cd101, Chst3, Coro1a, Fas, Gpr174, Il2ra, P2rx7, Ppp2r3c, Ppp3cb, Rag1, Slc39a3, Slc46a2, Spns2, Stat5a, Stat5b, Tgfb1

Genes annotated directly: involved in, ISO (6):
Ahr, Gpr15lg, Lgals2, Nckap1l, Pmaip1, Ppp2r1a

Further genes annotated to more specific terms (5):
Bax, Rps6, Dnaja3, Akt1, Siva1

GO term: T cell homeostasis
The process of regulating the proliferation and elimination of T cells such that the total number of T cells within a whole or part of an organism is stable over time in the absence of an outside stimulus.
Identifier: GO:0043029
Synonyms: T lymphocyte homeostasis; T-cell homeostasis; T-lymphocyte homeostasis
Parent terms: is a lymphocyte homeostasis
Child terms with annotated genes: T cell homeostatic proliferation (1); activation-induced cell death of T cells (6)
